Organism: Drosophila melanogaster
Source: TargetScan Fly 7.2
Method: predicted from conserved seed matches in 3' UTRs; 8mer sites are usually the strongest, then 7mer-m8 and 7mer-A1

Predicted targets whose best site is 7mer-a1 (22):
- CG12017 (uncharacterized protein)
- CG14823 (uncharacterized protein)
- CG1648 (uncharacterized protein)
- CG3078 (uncharacterized protein)
- CG43675 (uncharacterized protein)
- CG44195 (uncharacterized protein)
- CG6329 (uncharacterized protein)
- CG6527 (uncharacterized protein)
- CG7369 (uncharacterized protein)
- CG9265 (uncharacterized protein)
- dpr3 (defective proboscis extension response 3)
- dpr6 (defective proboscis extension response 6)
- Galphai (G protein alpha subunit i)
- Inx2 (Innexin 2)
- mthl10 (methuselah-like 10)
- Octbeta1R (Octopamine beta1 receptor)
- Pgant35A (Polypeptide N-acetylgalactosaminyltransferase 35A)
- Poxm (Pox meso)
- pum (pumilio)
- RhoGAP71E (Rho GTPase activating protein at 71E)
- toe (twin of eyg)
- vvl (ventral veins lacking)

Predicted targets whose best site is 7mer-m8 (16):
- Fur2 (Furin 2)
- Topors (Topoisomerase I-interacting protein)
- NetB (Netrin-B)
- Cp7Fb (Chorion protein b at 7F)
- mei-217 (meiotic 217)
- nito (spenito)
- spel1 (spellchecker1)
- HP1c (Heterochromatin Protein 1c)
- parvin (parvin)
- Ets21C (Ets at 21C)
- CG9674 (uncharacterized protein)
- Prp39 (pre-mRNA processing factor 39)
- ana (anachronism)
- CG32409 (uncharacterized protein)
- Elal (Elastin-like)
- Kul (Kuzbanian-like)

Predicted targets whose best site is 8mer (14):
- CG2865 (uncharacterized protein)
- p38b (p38b MAP kinase)
- bbc (bb in a boxcar)
- Slip1 (SLo interacting protein 1)
- CG46307 (uncharacterized protein)
- Tip60 (Tat interactive protein 60kDa)
- orion (orion)
- CG46308 (uncharacterized protein)
- CG31342 (uncharacterized protein)
- tyf (twenty-four)
- Mur2B (Mucin related 2B)
- sloth1 (sloth 1)
- kuz (kuzbanian)
- CG15756 (uncharacterized protein)

microRNA family: miR-193-3p
